Organism: Rattus norvegicus
Source: Gene Ontology annotations
Aspect: molecular function
Evidence codes: IEA electronic annotation; ISO sequence orthology

Genes annotated directly (2):
- Lpcat1 (lysophosphatidylcholine acyltransferase 1): enables, IEA; ISO
- Lpcat2 (lysophosphatidylcholine acyltransferase 2): enables, IEA

GO term: 1-alkylglycerophosphocholine O-acyltransferase activity
Catalysis of the reaction: 1-alkyl-sn-glycero-3-phosphocholine + acyl-CoA = 1-alkyl-2-acyl-sn-glycero-3-phosphocholine + CoA.
Identifier: GO:0047191
Parent terms: is a acyltransferase activity, transferring groups other than amino-acyl groups
